Organism: Drosophila melanogaster
Source: Gene Ontology annotations
Aspect: molecular function
Evidence codes: IBA biological aspect of ancestor; IEA electronic annotation; ISS sequence or structural similarity

Genes annotated directly (1):
- Uxs (UDP-xylose synthase): enables, IEA; ISS; IBA

GO term: UDP-glucuronate decarboxylase activity
Catalysis of the reaction: H+ + UDP-alpha-D-glucuronate = CO2 + UDP-alpha-D-xylose.
Identifier: GO:0048040
Synonyms: UDP-glucuronic acid decarboxylase activity
Parent terms: is a carboxy-lyase activity
